# 3MC syndrome 3

Organism: Xenopus tropicalis
Source: Alliance of Genome Resources disease annotations
Evidence codes: IEA electronic annotation

A 3MC syndrome that has material basis in a compound heterozygous mutation in the COLEC10 gene on chromosome 8q24.

Associated genes (1):
- colec10 (collectin subfamily member 10): implicated via orthology, IEA based on COLEC10 (Hsa)

Identifier: DOID:0060577
Synonyms: 3MC3; COLEC10-RELATED CONDITION; facial clefting syndrome, Gypsy type; Malpuech facial clefting syndrome; Malpuech syndrome
Parent terms: is a 3MC syndrome; is a congenital heart disease; is a Developmental Disabilities
